high voltage-gated calcium channel activity
Candida albicans SC5314, Gene Ontology annotations

Enables the transmembrane transfer of a calcium ion by a high voltage-gated channel. A high voltage-gated channel is a channel whose open state is dependent on high voltage across the membrane in which it is embedded.

Identifier: GO:0008331
Synonyms: high voltage gated calcium channel activity; high voltage-dependent calcium channel activity
Parent terms: is a voltage-gated calcium channel activity
Aspect: molecular function
Evidence codes: IBA biological aspect of ancestor

Genes annotated directly (1):
- CCH1 (Cch1p): enables, IBA
